Organism: Homo sapiens
Source: Harmonizome dataset Allen Brain Atlas Adult Human Brain Tissue Gene Expression Profiles
Set type: tissue
Association: gene-tissue associations by differential expression of gene across tissues
Measurement: gene expression by microarray

High expression (1604):
KCNE2, SMIM10L2A, CNTNAP3, LNPEP, SMIM10L2B, LINC00574, RERE, NUDT21, THEM4, DNAJC13, PARP3, TMEM248, TERF2IP, NAP1L5, FNDC9, ARMCX1, TP53BP1, FBXL2, LOC642852, GPR83, ARL5A, FAIM, MPHOSPH6, MAOB, CNTNAP3P2,
GLG1, QPCT, SALL4, PODXL2, SSTR1, PRRG3, CD5, ISM1, PCDH18, CCDC50, MCTP2, LRCH2, BRINP3, HGSNAT, HMGN4, IGFBP3, LOC100131532, SCOC, RSU1, RAP1B, PTP4A1, NEB, APCDD1, SULF1, ZNF75D,
HDC, COG5, NUB1, MARVELD1, WBP4, CEP70, QRFPR, DKK1, FBXO30, KRT13, SNX7, KBTBD6, TAGAP, TUBB, APLP2, PMS2, SYT6, ASB12, GPD1L, LPA, BPHL, PDE5A, ZBED10P, TCEAL4, HRH3,
CYP51A1, TEK, RAB3C, ARMCX2, SENP6, DAAM1, GNG2, MYBPC2, SLC17A5, PANX1, SEMA3C, DPY30, LYPD6, NORAD, SARAF, MIA2, HMGCLL1, MSRB2, RPE65, CTAGE11P, CTAGE4, AVPR1A, VAT1, IL13RA2, CTAGE6,
ZNF449, WDR48, EIF3J-DT, JPT1, DUT, ATP10D, SARNP, PGRMC2, VCP, TMEM45B, CTAGE9, PRMT2, CHRNA7, ASB1, AIFM2, TMEM35A, PLEKHM3, CCNO, KATNAL1, NRAS, ZNF280A, SGSH, RRAGB, RAB31, TTC5,
ATP8A2, TMEM14A, SLC4A7, EID1, CGNL1, WNT7B, MIR137HG, ZNF585B, CDKN1C, DAP3, CRHBP, SNX4, ZKSCAN2, MAFG, IRAK1, KLHL9, LOC729722, ACSL4, OR2T34, WDR36, SLC5A3, JCHAIN, SIM1, MRPL49, CYP4Z1,
NT5C2, ZFP90, SMG8, NOL3, RCN2, TBC1D13, APOC1, PTBP3, DCHS2, GET1, RSPO2, CYP4X1, SV2C, ANKRD30BP2, TUBB3, BMPR2, SCML4, CPO, HSDL1, CREB3, RNF180, WDR5B, PIWIL2, TBX3, GFPT1,
TCEAL7, CAMLG, SUSD1, ATP8A1, CACNA2D1, FAM110B, MAN1B1-DT, GABRG3, TRAIP, NUDT17, VIP, MAPDA, NUFIP2, CDKL4, PDZD11, PARN, PITX2, TRIM58, SLC9A6, AMACR, MPHOSPH8, GPC4, ZNF568, ZNF471, NALCN,
CYP2U1, MORF4L2, ODF2L, SCAMP1, UBE2Q2P1, LIX1, AXL, GAD1, IRS2, MSMO1, ZAP70, IQCH, CD274, RGS17, TXNRD1, PCYOX1, LPIN1, WDR27, ANKRD30BL, ANXA3, MRPS6, CPLANE2, MARCHF11, SLC25A1, STRA13,
SLC1A4, DPYSL3, ABAT, VSTM5, FLVCR1-DT, AZI2, MAPK1IP1L, TUFT1, GPC3, P4HA2, UBC, ETFA, SSR4P1, PPP1R1C, PLOD2, TUSC1, PMCH, HCRTR2, TBX15, MMUT, KCNIP4, DLX5, TM2D2, MAOA, ROPN1,
SGMS2, NEK10, TLE6, SHC1, NECAP1, UQCC6, KPNA2, CDT1, GRAMD1C, TXNDC5, CRLF3, PPAT, ENY2, CPNE3, SLC18A2, SPINT2, MTMR9, ZCWPW2, TCEAL1, TSN, NPAT, NLN, TUBB2B, ALK, ELL2,
SUN3, PLD6, KLHDC8B, ELAVL2, PTPRM, TCEAL3, TMEM267, ERCC8, PTS, SHC2, ZNF280B, CELF6, CCDC32, FAM90A1, PARVB, PYROXD1, SCAND1, SCN7A, SPC25, HES5, TDRP, PIK3IP1, IFT140, LOC100130256, NUTM2D,
CTAGE1, SLC22A3, GALNT16, HMGCS1, NXPH1, RNF149, LY6K, NDUFAF2, FAM120B, PRPF18, POFUT2, AEN, CDS2, C4orf36, ARL6IP1, CDC25A, HERC4, SLC50A1, ANKRD7, TMEM100, CASK, PLK3, COX17, CYP4Z2P, MAK16,
SP5, E2F5, GSAP, SRP14, WDR19, PLXNA3, DEGS1, CATSPER3, AASDHPPT, HEXA-AS1, FLOT2, AKIRIN1, ZNF425, TRMT112, CHEK1, LOC642929, MAP2K5, FGGY, MTARC1, ATP6V0E2-AS1, GABRB1, KIFAP3, BCKDHB, SOX11, OTUD5,
TXNRD3, ZNF275, ACOT12, FAM13B, PARG, ADH5, SLC71A1, URB1-DT, COMTD1, AHCY, RESP18, CENPO, TMEM182, L3MBTL1, KIAA0586, EIF2AK2, NDFIP1, RAD17, GRN, ISG20, LRRC36, SGSM1, AP4E1, GLOD4, ATP6V1G1,
DDAH2, ZFP28, ANKRD36BP1, CFAP97, ATMIN, CHRNB1, UBFD1, GUCY1B1, GTF2E1, DOLPP1, C17orf67, RHBDD2, ACTR3, INTS2, FAM114A2, DDX24, B3GALNT1, HSP90AA1, TAF1A, HMGCR, MEAF6, NHLH1, FZD5, AGPAT2, SLC26A8,
DPP7, LOC100287525, CLGN, CRAT, OSTM1, SCRN3, DLX2, FBXL13, CFAP68, LOC100049716, MYC, KPNB1, MRPL17, IDH1, TNIP2, GNAI1, BLOC1S6, MPPED2, PLA2G1B, AK9, ID4, CTXN2, ZCCHC18, DCUN1D4, VWCE,
DYNC2H1, PODNL1, QNG1, CFAP119, FAM91A1, DZIP3, CAPS2, MAN1B1, MAGED4B, LRRC70, NPR3, STMN2, SNAPC2, NAGK, RD3, SCPEP1, PCSK1N, DUSP26, C16orf82, NPB, JHY, TECTA, CLIC1, PDHA1, HSD17B7,
DNAI2, ZC2HC1C, CEP290, DACH1, SMAD5-AS1, MAGEH1, GNG4, ATP6V1D, LINC00310, HDAC5, ZMYM3, DTD1, MCFD2, TMX4, ABHD15, IFT81, PALM2AKAP2, LRRC9, VPS4B, SMIM14, ISL1, LOC728024, EBF3, CLTCL1, PRKAR2A,
SARDH, IMPACT, TCEAL5, NKRF, TMEM47, PSMD5, ATXN3, JKAMP, COX7A2L, TUSC3, DNAAF1, TMED8, MBLAC2, TMEM126B, CPEB1, FSD1L, SLC25A24, RABL3, PITHD1, DNAAF9, KANSL1L, YKT6, DHX58, ZNF10, ZNF804A,
SPIN4, NEIL2, SMAD2, TPST1, EXOC3-AS1, GSPT2, SLC22A17, LUZP2, SYNRG, MRPL20, NUDT10, SOX30, GULP1, MMD2, SNRPD3, PAPSS1, SEC23A, UMAD1, GPX1P1, LOC389607, ZC3HAV1, ABCB6, SCN9A, LPL, PKD2L2,
TM2D3, GOLT1B, PJA2, LSM7, RALYL, OS9, DOK5, FADS2, CD8A, CHRDL2, PUM1, PEA15, CTH, LRRC40, GABRG1, PTPRN, TTPAL, GDPD2, SCN3A, TSEN34, NUDT11, UCHL1, MAEA, SNX13, SCAPER,
ZNF512, DRG2, CLDN1, CD200, SPRYD4, LONRF2, MAP2, COMMD6, NXF5, USP5, KLHL12, FER, PCDH10, FGF7P6, VWDE, NDN, ARHGDIA, SRP72, PEG10, NIPA2, RUVBL1, CIMIP2C, KRABD2, CTAGE15, OCRL,
GABARAP, GEN1, IKBIP, JUND, TTC9C, GNG10, ATP9A, B4GALT7, NLRP2, STK32B, MMGT1, C5orf15, SUGT1, LPCAT1, C22orf42, GTF2H3, KLHL25, SHFL, FGFBP3, COMMD8, TMED1, TRAPPC4, DCX, TSG101, RADX,
DCAF4, GCAT, LSG1, CLIC5, FNBP1L, CACHD1, MRPL30, PSMD10, SYTL2, MYOZ1, XPNPEP3, ASNSD1, MAGED1, PNMA5, SPICE1, UBE2B, ZSCAN1, RPA1, BLOC1S2, TPRG1L, PLPP5, CFAP91, RABIF, STEEP1, C1orf50,
SLX4IP, PPP2R3B, TRIM27, PPP4R1, ADAMTS7P3, NUS1, EIF3C, MGAT2, CACYBP, SLC7A8, OR13C5, PLAA, DOK4, TPH1, TMEM230, GADD45GIP1, DRC2, ZNF613, FAM219B, BEX4, EID2B, LRRC34, DRC12, SPTLC1, TRDN,
MC5R, ZCCHC3, FAHD1, CRYM, MINAR2, PEX39, CCDC90B, CDRT4, ACTG1, CDC16, ACRV1, FYTTD1, AFG2A, USP14, AP1M1, ACHE, AGRP, FAM169A, CAAP1, GPN1, PDCD5, G3BP2, ODAD4, LOC100132306, HMCN1,
SPA17, NIT2, TCEAL2, TMEM232, CD55, DLX1, ZNF676, NIPSNAP3B, WDR1, CPAMD8, FARP1, ARID4A, FNDC3A, GPATCH2L, DHRS4-AS1, GREB1L, ZNF483, PSMB1, LOC730101, ARHGAP18, WDR82, ZFAND6, WNT5B, CCDC28A, ZNF597,
COL9A1, SLC26A11, MPHOSPH10, DZANK1, CAPZA1, PRXL2A, ARMH3, WDR77, DNALI1, STAT5A, PNMA8A, TUBA1A, RAB1A, EPHX2, RNF25, GPRASP2, EIF3J, DCUN1D5, CYB561, RAB9B, IRX6, TPPP3, SEC23IP, OR6V1, MPP2,
RBM18, DENR, TTC8, ZPR1, OVOS1P, PCBD2, IFT56, EXOC2, CYP2C8, AKAP13, ATP6V1A, DKC1, PJA1, SRBD1, RBBP8, SELENOT, TMTC3, KLHL27, PEX3, HAUS2, GSS, LACTB, UBA6, JRKL, PLK4,
DIRAS3, PFN4, SLC6A15, FADS1, HNRNPAB, TOX2, ZSCAN2, PPM1M, CYB5D1, TCTN2, NSG2, CDC50A, SCAND3, LOC100129361, AAGAB, HSP90AB1, THNSL2, TSPAN12, MAD2L1, AVEN, PPIL1, GPX3, MMAB, SWT1, AVL9,
TBC1D10A, CALY, NKAIN4, PNPLA3, PTDSS1, ACADM, PPIL3, DMGDH, SBDS, COPS8, ADPGK, SLC25A39, DNTTIP2, SYT17, TSPYL2, XPR1, LOC441204, KNTC1, STX11, C22orf23, GHDC, TNFRSF19, ZDBF2, SLC25A36, UNC119B,
NRARP, DNAH14, TCF25, VPS39, EIF4A1, STRN3, ECE2, MEGF11, SRP54, NAA30, MORN4, BBS4, TSPAN19, TMA7, EIF3CL, RPAP3, TAF9B, UBR1, DNAAF4, DRD2, HUWE1, TDRD12, ZNF208, PRKG1, EPCAM,
CCDC24, PPP1R2B, CETN2, AFF4, GNPDA1, ADAMTS7, EVC, CCT5, ME2, EPB41L1, RENBP, STX18, ELP2, FOXD2, BAIAP3, HEBP2, CXCL2, C2orf66, ATAT1, TOR3A, MRPS33, ADISSP, DDX25, GEMIN5, TMIE,
EPHA7, TCTA, NAP1L3, CT55, LOC100132831, CBL, PSMD14, KLHL1, TMEM17, TOR1AIP2, TTC27, PSME2, TAS2R4, SHOC2, ANKRD17, MAN2B2, TXLNA, ACTR6, CNST, AFDN, BHMT2, ACP6, SDSL, DACH2, MOV10,
RALBP1, ZMYND10, GPR143, NBPF4, UTP25, MFSD8, F8A1, C8orf82, RAB3GAP1, KCTD10, B3GAT2, LYPD6B, VWA5A, VMA21, SNX14, CCNC, PDE4D, DPH3, ABRAXAS1, RFPL4A, WDR6, RFK, RTL9, GOLM2, RNF7,
IFIT5, FGF7, GNG8, FANCL, TRPV2, MASP1, AKAP6, FAM133A, SPRR1B, CSNK1G3, ZMYND12, CASTOR1, OPTN, SLC30A6, BCAS2, LYPD1, DIAPH1, LBH, RTL8C, PCBD1, AK8, SPACA9, TMEM130, RBAKDN, SOD1,
VCL, NOX5, LYSMD2, LOC728392, SDHAF4, IL1RAPL2, KLF7, C19orf12, CHL1, KCNA4, MESD, DEUP1, RAD18, STRAP, USP51, ATP2C2, LOC100289361, NXF2, FARSB, REEP1, MGAT4C, SAR1A, PTOV1, SUPT3H, TTC29,
GLRA3, APTX, SNU13, ZNF826P, AIG1, MIPOL1, THNSL1, TCEA3, ZNF185, SUMF1, PTGER3, WBP1L, DYNLRB1, HEXA, RPN1, ADK, MFSD1, FLJ21408, EFCAB7, TRMT6, WNK3, TGOLN2, UBE2N, CFAP144P1, ANKS3,
FTO, MAGED2, LYRM2, CCDC125, ABCA17P, LOC100132240, ACOX1, ADAR, DRC3, BMPR1A, CMTR2, BMP3, FABP6, C6orf89, EPDR1, USP11, GSTP1, CHRNA9, TM7SF2, DNAJC24, GLB1L, PHKA1, OSBPL10, TMEM263, ULK4P3,
KIF3A, YIPF5, FLJ45079, STX12, NUDT7, DNAI4, PREPL, CREM, MRPS35, PPIL4, SMG9, C6orf52, JMJD4, FAM161A, PRSS23, ELMOD2, HSD17B10, RHEB, NAGS, TP53TG3, TTC39A, TBL1Y, BCAP29, ACTR8, MYOT,
PGRMC1, OARD1, ADCYAP1, TBL1X, HSF2BP, SFXN4, TRIM24, RAB2A, SETD4, PAK1IP1, LEF1, FGF21, NTSR2, SHISA9, CCDC88C, RNGTT, CCNA1, GTF2B, CLCC1, CENPL, DUS4L, TIMM10B, PGAP1, ANKRA2, CCDC181,
EIF2AK1, LOC283788, RCL1, DPH3P1, STMP1, SLC36A4, CHRNA5, UTRN, KLHL13, ZCCHC17, STAM2, SLC3A1, SH3RF1, C1GALT1C1, PPM1N, GDI1, EFL1, VMO1, OXTR, G3BP1, ARPC5, RRN3, ZBTB11-AS1, INPP5K, FUBP1,
RAB6D, BNIP1, GTF2F2, TUBBP6, RAB10, SLC22A1, TEX26, CATSPERE, MARCHF5, HS1BP3, SHISA5, ATAD2, RSPH4A, SLC7A4, UHMK1, VANGL2, CNPY3, MPZL1, MUM1, CDKL2, PCYOX1L, SEM1, WEE1, NIPSNAP1, STARD3NL,
TMCO4, TSPAN3, GARIN1B, SIL1, NIPSNAP2, CMAS, ARPC1A, PNPLA8, AKAP14, PAM, AP3S2, TXNDC9, ITPR2, MTCH2, CYSRT1, MLLT1, LEPR, CAPNS1, ZDHHC15, TIMM13, AMOT, POLI, MAPK3, SUOX, LSM5,
VPS37D, NAT10, LOC728470, LRRIQ1, TAB2, PRR5-ARHGAP8, OGFOD1, TRPC4, ATG9B, PRY2, RNFT2, WDFY1, KCNJ5, GXYLT1, KL, SERPINB1, USP22, GPRASP3, CHAC2, CYSTM1, NTS, VOPP1, CFAP251, C2orf76, N4BP2,
MRPL32, AIRE, COMMD10, ZNF462, ANKIB1, CPEB3, SAXO6, APOE, CD6, PEG3, CCDC112, LINC00886, PROC, USP32, LOC100132147, SUMO1, PABPC1L2A, STAT5B, LOC100130811, LOC100130700, SURF1, FIG4, AHI1, FUCA1, FBXO6,
TCEAL9, PDK4, FDPS, RGS9, CRYZ, LOXL1, GBA1, RIMBP2, TMEM41B, CIMIP5, MLLT3, SRP19, CXorf38, HSFY1, PTPRN2, LINC00839, SPAST, FDFT1, ARLN, PROS1, ZMYM1, L1CAM, XKRX, MAP1LC3A, CXXC4,
HYDIN, CYB5R1, MRPL41, PLA2G4E, STMN1, NKAP, EEF1AKMT1, ME1, AKR1C4, ECRG4, EPB41L4B, TRAM2-AS1, COPS3, MSN, SIN3B, SBDSP1, EIF4G2, TCP1, OR2M4, UBAP1L, TMEM231, MTHFSD, ANO10, B3GALT6, ATP6V1B2,
GLUD2, CADM1, LMX1B, ZNF710, CD151, RCCD1, SUMO3, MRPL40, PCDHB5, ZNF593, PSMD1, GPALPP1, CCDC186, TP53I3, UPRT, ATP7A, CUL4B, SAMD15, NHLRC3, CD27, CIMIP6, NSUN7, SH2D4A, CCDC89, SNX16,
PFKFB4, AK7, GDAP1, GSTM2, LOC390705, CLCN6, CETN3, INTS12, BRF2, LOC728613, RRAGA, SMARCAL1, CRISPLD1, DCHS1, PRORP, ACLY, DOK1, USP20, SYNGR3, RTL8A, ABHD1, DTWD1, GCC2, SPRR2G, SENP5,
HCG18, NUP58, MSANTD1, HMGCL, RRP12, OXSM, ODR4, PRKAR1A, TRIM36, NUSAP1, MLEC, CCDC191, ABCD1, CISD2, LOC100147773, HUS1, FAM167A, MVK, METTL15, LRRC61, ZNF674, UBE2S, NBDY, PTPRA, ABCC9,
GTF2I, SLC9B2, TUBB2A, GLUD1, LOC100131564, ANKFN1, IFT70A, RPP40, SOWAHC, DNAJA4, STXBP4, ZNF527, H3C7, RAN, GORASP2, ALDH4A1, CD63, MAST2, TINCR, CFAP47, HYOU1, ARL1, DR1, RERG, UBE2E2,
RPS27L, NAA35, TSPYL4, TIMCC, DLX6, RAD54B, ZSCAN18, APBA1, CENPE, HDGFL3, CHRND, ANOS1, LOC100294033, MLPH, YIPF1, SLC38A8, NANOS1, UNG, CFAP300, SPR, TMEM184A, CASD1, EXOC1, HSD17B7P2, CA13,
MASTL, THSD7A, SUPT16H, CRIPT, YWHAB, ZNF233, C9orf43, CENPBD1P, SNX10, DENND6B, LRRC27, SKAP1, SLC25A38, ARMCX6, FAR2P1, LSAMP, LEKR1, VAPB, RBM12B, HMBOX1, DGCR6, NOS1, ATG4B, BOD1, LARP1,
MOB3A, METTL5, NOPCHAP1, RALGPS2, ETNK1, SLC35A5, IPO11, CFAP69, ACOX2, YME1L1, OSR1, DRC11, KLHL35, FAM177A1, MAP6, INSM2, LSM12, UCA1, VBP1, SDE2, TRMT112P6, BATF, HACD3, MPV17L2, CEP112,
IGF2R, COL7A1, MAGEL2, MRPL13, ZNF558, OR6N2, LOC644662, OTP, PSMA7, AKIP1, POT1, PFDN4, KIAA0319, ADGRG2, TMEM44, SLC27A2, NAA38, GOLPH3L, HENMT1, ADCY3, GNAS, MTERF3, BCAP31, ARFGEF1, PAPOLA,
PPP1R15A, TNS3, VAX1, TMEM213, RIT1, HSPA13, ITGA3, UFD1, SMG6, NDUFAF7, HSPBAP1, POLR2L, PTPN20, MLLT11, DBT, NIPSNAP3A, ASPG, DNAJC28, RAD21, ZNF229, FNDC3B, GNL2, SHISA3, MYL7, LOC100130331,
GGPS1, PAPOLG, LOC441052, C8orf33, H3C4, SMC6, ANXA5, FLVCR1, PRC1, TOR1A, SCO1, TSPYL5, CISD1, RPP38, TAOK3, POLR3G, PTP4A3, HIGD2B, PPHLN1, NXN, SCG2, SSBP1, SIAE, SMAP1, ACADS,
YWHAQ, ISYNA1, DGCR6L, RNASEL, DNAJB9, CRIM1, OAZ3, AKR1C1, TRHR, TTTY3B, ACTR10, YWHAG, HOMER2, POR, CFAP20DC, SPARC, SSR1, SLC9A7, GNAI3, WDR44, ATP6V0E1, MORN2, FLJ45248, AR, KIAA1191,
KCNE3, CITED1, THSD7B, SEPTIN6, POGLUT1, CCDC126, NPHP1, CCL25, PDGFA, CLNS1A, ECI2, IKZF5, DLEU7, VPS35, ANKRD27, LOC732272, OR2L2, CCDC170, WASHC2C, OTC, SLC41A2, VEGFB, RCC1L, PTPMT1, RWDD4,
TAC1, GALT, CDC42, RRAGC, UGT2B28, ACTR1A, CALB2, OR13C4, SPIC, ANKRD42, LRRC43, DYNLL1, RPS6KA2, NELFE, SMARCA1, GOLGA6L9, TSPYL3, MAGEC3, GALNT3, TTC1, LINC01547, UFM1, DYNC2I2, TMEM196, EMC7,
DHRS4, ABO, SH3KBP1, ZNF331, ZMYM2, HSPA5, TUBB7P, CATSPERT, ZMPSTE24, PABIR3, LOC100130691, GAA, CD247, CDC73, LNPK, DYRK3, IL15RA, RAB22A, FRS3, NPRL3, ZCCHC12, SIN3A, HRAS, SMCO4, TNFAIP6,
RHOXF1, ZBTB33, GCLM, VAV2, CKS1B, ASCC3, NEK7, LOC389831, CALCR, IGFBP1, RNASE2CP, NOLC1, MCC, CAPN12, CCDC30, ITM2C, TMEM255A, KLHL7, DHX40, TSPAN2, PEMT, RNMT, XIAP, HTR7, NUP93,
TCF7L2, KCTD21, RIMBP3, MTMR6

Low expression (32):
- ZIC5 (Zic family zinc finger 5)
- LINC00482 (long independently transcribed non-coding RNA 482)
- TBX1 (T-box transcription factor 1)
- GGTLC2 (gamma-glutamyltransferase light chain 2)
- SLCO3A1 (solute carrier organic anion transporter family member 3A1)
- S1PR4 (sphingosine-1-phosphate receptor 4)
- COL4A1 (collagen type IV alpha 1 chain)
- PGM2 (phosphoglucomutase 2)
- FHL3 (four and a half LIM domains 3)
- COL4A2 (collagen type IV alpha 2 chain)
- TMEM88 (transmembrane protein 88)
- UPK3B (uroplakin 3B)
- ADO (2-aminoethanethiol dioxygenase)
- SEC14L5 (SEC14 like lipid binding 5)
- RAB38 (RAB38, member RAS oncogene family)
- HSPA12B (heat shock protein family A (Hsp70) member 12B)
- SLPI (secretory leukocyte peptidase inhibitor)
- XRCC3 (X-ray repair cross complementing 3)
- UPK3A (uroplakin 3A)
- PLEKHG6 (pleckstrin homology and RhoGEF domain containing G6)
- REEP6 (receptor accessory protein 6)
- TK1 (thymidine kinase 1)
- ERF (ETS2 repressor factor)
- MYO5C (myosin VC)
- SYNDIG1 (synapse differentiation inducing 1)
- SECTM1 (secreted and transmembrane 1)
- TKTL1 (transketolase like 1)
- KRTAP21-1 (keratin associated protein 21-1)
- TWIST1 (twist family bHLH transcription factor 1)
- ZBTB8OSP1 (zinc finger and BTB domain containing 8 opposite strand pseudogene 1)
- DERA (deoxyribose-phosphate aldolase)
- KRTAP6-2 (keratin associated protein 6-2)

Gene list: supramammillary nucleus, left
